GO term: stem cell division
Species: Xenopus laevis
Database: Gene Ontology annotations
Description: The self-renewing division of a stem cell. A stem cell is an undifferentiated cell, in the embryo or adult, that can undergo unlimited division and give rise to one or several different cell types.
Identifier: GO:0017145
Synonyms: stem cell renewal
Parent terms: is a cell division
Child terms with annotated genes: somatic stem cell division (2)
Aspect: biological process
Evidence codes: ISS sequence or structural similarity

Genes annotated directly (2):
- cul3.L (cullin 3 L homeolog): acts upstream of or within, ISS
- cul3.S (cullin 3 S homeolog): acts upstream of or within, ISS

Further genes annotated to more specific terms (2):
zfp36l2.L, zfp36l2.S
